# gamma-aminobutyric acid signaling pathway

Organism: Homo sapiens
Source: Harmonizome dataset GO Biological Process Annotations 2025
Set type: biological process
Association: gene-biological process associations from curated gene annotations
Measurement: association by literature curation

The series of molecular signals generated by the binding of gamma-aminobutyric acid (GABA, 4-aminobutyrate), an amino acid which acts as a neurotransmitter in some organisms, to a cell surface receptor. (Gene Ontology, GO_0007214)

Genes (24):
- GABBR1 (gamma-aminobutyric acid type B receptor subunit 1)
- GABBR2 (gamma-aminobutyric acid type B receptor subunit 2)
- GABRA1 (gamma-aminobutyric acid type A receptor subunit alpha1)
- GABRA2 (gamma-aminobutyric acid type A receptor subunit alpha2)
- GABRA3 (gamma-aminobutyric acid type A receptor subunit alpha3)
- GABRA4 (gamma-aminobutyric acid type A receptor subunit alpha4)
- GABRA5 (gamma-aminobutyric acid type A receptor subunit alpha5)
- GABRA6 (gamma-aminobutyric acid type A receptor subunit alpha6)
- GABRB1 (gamma-aminobutyric acid type A receptor subunit beta1)
- GABRB2 (gamma-aminobutyric acid type A receptor subunit beta2)
- GABRB3 (gamma-aminobutyric acid type A receptor subunit beta3)
- GABRD (gamma-aminobutyric acid type A receptor subunit delta)
- GABRE (gamma-aminobutyric acid type A receptor subunit epsilon)
- GABRG1 (gamma-aminobutyric acid type A receptor subunit gamma1)
- GABRG2 (gamma-aminobutyric acid type A receptor subunit gamma2)
- GABRG3 (gamma-aminobutyric acid type A receptor subunit gamma3)
- GABRR1 (gamma-aminobutyric acid type A receptor subunit rho1)
- GABRR3 (gamma-aminobutyric acid type A receptor subunit rho3)
- GNAI2 (G protein subunit alpha i2)
- GPR156 (G protein-coupled receptor 156)
- PLCL1 (phospholipase C like 1 (inactive))
- PLCL2 (phospholipase C like 2)
- SHISA7 (shisa family member 7)
- SLC12A2 (solute carrier family 12 member 2)

Link: http://amigo.geneontology.org/amigo/term/GO:0007214
